GO0050714 positive regulation of protein secretion
Homo sapiens, miEAA, miRWalk GO mature

microRNAs (53):
hsa-let-7a-5p, hsa-let-7b-5p, hsa-let-7d-5p, hsa-let-7f-5p, hsa-let-7g-5p, hsa-let-7i-5p, hsa-miR-1-3p, hsa-miR-10a-5p, hsa-miR-124-3p, hsa-miR-126-3p, hsa-miR-126-5p, hsa-miR-128-3p, hsa-miR-130b-5p, hsa-miR-140-5p, hsa-miR-141-3p, hsa-miR-148b-3p, hsa-miR-149-5p, hsa-miR-150-5p, hsa-miR-16-5p, hsa-miR-181a-5p, hsa-miR-181b-5p, hsa-miR-181d-5p, hsa-miR-182-5p, hsa-miR-192-5p, hsa-miR-193b-3p,
hsa-miR-194-5p, hsa-miR-200b-3p, hsa-miR-200c-3p, hsa-miR-21-5p, hsa-miR-215-5p, hsa-miR-23a-3p, hsa-miR-23b-3p, hsa-miR-24-3p, hsa-miR-25-3p, hsa-miR-26b-5p, hsa-miR-29a-3p, hsa-miR-30a-3p, hsa-miR-30a-5p, hsa-miR-30c-5p, hsa-miR-331-3p, hsa-miR-335-5p, hsa-miR-373-3p, hsa-miR-374a-5p, hsa-miR-375-3p, hsa-miR-409-3p, hsa-miR-429, hsa-miR-615-3p, hsa-miR-633, hsa-miR-744-5p, hsa-miR-877-3p,
hsa-miR-9-5p, hsa-miR-92a-3p, hsa-miR-98-5p
